Organism: Mus musculus
Source: miRecords validated targets

Validated targets (1):
- Hoxb8 (homeobox B8): PMID 15105502, 15361871

microRNA: mmu-miR-196a
